Disease: castration-resistant prostate carcinoma
Species: Drosophila melanogaster
Database: Alliance of Genome Resources disease annotations
Description: A prostate carcinoma that is characterized by continued growth and spread despite the surgical removal of the testes or medical intervention to block androgen production.
Identifier: DOID:0080909
Synonyms: Androgen Independent Prostatic Cancer; androgen-independent prostatic cancers; Androgen-Independent Prostatic Neoplasm; Androgen Independent Prostatic Neoplasms; Androgen Insensitive Prostatic Cancer; Androgen-Insensitive Prostatic Cancers
Parent terms: is a prostate carcinoma
Evidence codes: IEA electronic annotation

Associated genes (6):
- ARY (Aldo-keto reductase on Y): marker via orthology, IEA based on AKR1C3 (Hsa)
- CG10863 (uncharacterized protein): marker via orthology, IEA based on AKR1C3 (Hsa)
- CG9436 (uncharacterized protein): marker via orthology, IEA based on AKR1C3 (Hsa)
- Chd1 (Chromodomain-helicase-DNA-binding protein 1): implicated via orthology, IEA based on CHD1 (Hsa)
- CycE (Cyclin E): implicated via orthology, IEA based on CCNE2 (Hsa)
- Stat92E (Signal-transducer and activator of transcription protein at 92E): marker via orthology, IEA based on STAT5A (Hsa)
